# Cysteine and methionine metabolism

Organism: Danio rerio
Source: FishEnrichr library KEGG 2019
Set type: genes taking part in a curated pathway

Genes (51):
ldhbb, apip, mat2al, dnmt3aa, got2a, enoph1, cbsa, ahcyl1, kyat3.2, mri1, dnmt1, cbsb, dnmt3bb.2, mat2ab, mtap, mpst, bcat1, agxt2, mdh2, ldha, dnmt3ba, gclc, got2b, adi1, ahcy,
sdsl, bhmt, cth, tat, srm, kyat1, mat2b, amd1, ldhba, ahcyl2b, mat1a, gclm, mat2aa, ahcyl2a, il4i1, mtr, dnmt3bb.1, mdh1ab, zgc:172121, cdo1, bcat2, got1, sms, gss, mdh1aa,
dnmt3ab
